# HOXC10 (homeobox C10)

Organism: Homo sapiens
Source: ChEA3, GTEx co-expression library
Content: the 300 genes whose expression follows the factor's most closely across GTEx samples

Co-expressed genes (300):
HOXC9 HOXC-AS1 HOXC-AS2 HOXC8 HOXC-AS3 TBX15 SIX4 BRF2 KPNA3 FHL3 NEDD4 OPTN TMEM11 MNAT1 JSRP1 RAD23A UTP11 POPDC3 AIMP2 SIX1 RAPSN MYOZ1 OGFOD1 LBX1 RPUSD4
RYR1 STAC3 CUL5 PYGM ADSL KLHL41 LINC01956 ABRAXAS2 FEM1A EN1 CACNG6 CUL4A CCDC43 C15orf61 NAA50 USO1 SMTNL2 TMOD4 ASB12 TRIM72 DUSP13B KPNA1 AP4E1 MAPK12 RWDD2B
TRDN CACNG1 CKM KEAP1 ANKRD23 DCAF6 ENO3 UBE3A JPH1 TMEM233 PRKAR2A PLAA ECPAS TNNI2 EYA4 PREP SYPL2 KLHL27 KCNA7 TRIM32 USP13 CHRNB1 MAFA COA7 TNNC2
NAA30 EGLN1 PHTF2 KLHL40 IDI2 TAF12-DT RRP15 ALKBH8 PRECSIT HJV MYL1 HOXA7 PSMD7 UBFD1 LINC01372 ASB8 CLIP1 MRLN PROB1 TNNT1 MYBPC2 PRKAG3 KCNJ11 KPNA4 UBR3
PGM1 HOXC6 DUSP29 ATP2A1-AS1 PHKG1 MYBPC1 RASA4B ART1 RNF123 ATF1 MYL11 UCP3 PSMC1 PDCD2L TMEM38A GTPBP8 MCPH1 TNNT3 CAND2 BTBD1 ANKRD39 CASQ1 SNORA31B TSR1 HMGN3-AS1
CLTCL1 TMEM38B ITIH6 IP6K3 RAD23B LINGO4 NLN EIF3C PSMD3 CUTC HOXA10-AS USP38 CACNA1S PSMB5 PHKA1 SCN4A PGPEP1L ADSS1 MYPN CDNF PSMC2 KLHL30 PCNT TTN OSBPL11
ASB2 RAB12 ABCF2 COPS8 HEXIM2 ZSCAN21 DDX19A HOXC11 ATP2A1 NAF1 TPM3 APOOL HIF1AN FXR1 ZYG11B CHAF1B CAV3 OBSCN ASB16 MYOT CAP2 TBX1 PPP1R27 TRIM54 PYGO1
UBAC1 CHRNA10 MRPS18A PITX3 P2RX6 BCL2L13 KANSL2 PITPNA-AS1 BIN1 CHMP1B TATDN1 CTDNEP1 LINC01996 BOD1 ALKBH3 AMPD1 BEST3 CYB5R1 POPDC1-AS1 NARS2 UBE2G1 SETD7 SH3BGR SYNC MRPL14
MIOS CMYA5 MACROD1 SAMM50 E2F6 GBE1 RASA4 PTCD2 EMC6 TRIM52-AS1 ZCCHC4 ENDOG HECTD1 CACNB1 NT5C1A TNNI1 RTN2 CEP20 LINC01563 MYLK2 IPO7 MYOD1 PHF20 RPP25L VTA1
MYO18A PRKRA PDAP1 USP39 DHX29 EIF2B3 NFE2L1 MYF6 RPL3L LRRC2 PRPF18 PSMD11 MYF5 MRPL9 CUL2 CACNA2D1 MYO18B LRRC47 TEAD4 MEMO1 YBX3 CAPN3 TIMM29 CNOT4 PSMD1
ACTA1 GRSF1 RPP14 LINC02541 IGF2R PFKM NEU3 ZC3HC1 DNAJC24 TXLNB PITX2 LMOD3 TBCE NEB UBXN2A UBE3C GNPAT HOMER3-AS1 PTPN14 SMTNL1 TIMM23B PCBD2 SATL1 PRKCQ PLCD4
COQ8A YIPF7 PRKAB2 PPP6C ASB5 TAF3 SLN KLHL38 WDR70 MRPL58 PRRT3-AS1 SNORD116-12 NUFIP1 TRIM63 HOXA10 ANKRD28 RPAP3 PAX3 PSMA7 GUF1 ALPK3 RGS9BP KRR1 ABRAXAS1 C19orf47
